Organism: Homo sapiens
Source: Rat Genome Database disease ontology annotations
Evidence codes: EXP inferred from experiment; IAGP association of genotype and phenotype

Genes annotated directly (4):
- PLAT (plasminogen activator, tissue type): EXP from CTD PMID:1899364
- PURA (purine rich element binding protein A): IAGP from ClinVar PMID:25741868
- SPTLC1 (serine palmitoyltransferase long chain base subunit 1): IAGP from ClinVar PMID:11242114
- TRPM4 (transient receptor potential cation channel subfamily M member 4): IAGP from ClinVar PMID:21887725

Further genes annotated to more specific terms (6):
EPO, F7, GP6, KCNN4, MDM2, ZEB2

Disease: Subdural Hematoma
Accumulation of blood in the SUBDURAL SPACE between the DURA MATER and the arachnoidal layer of the MENINGES. This condition primarily occurs over the surface of a CEREBRAL HEMISPHERE, but may develop in the spinal canal (HEMATOMA, SUBDURAL, SPINAL). Subdural hematoma can be classified as the acute or the chronic form, with immediate or delayed symptom onset, respectively. Symptoms may include loss of consciousness, severe HEADACHE, and deteriorating mental status.
Identifier: DOID:9001521
Synonyms: Subdural Hemorrhage; Traumatic Subdural Hematoma
Parent terms: is a Hematoma; is a Traumatic Intracranial Hemorrhage
Child terms with annotated genes: Intracranial Subdural Hematoma (3); Acute Subdural Hematoma (3)
